Synaptic term: postsynaptic intermediate filament cytoskeleton
Species: Homo sapiens
Database: SynGO expert annotations, shown on human orthologs
Identifier: GO:0099160
Parent terms: under postsynaptic cytoskeleton

Genes annotated directly (4):
- NEFM (neurofilament medium chain): (Intact tissue, Cultured neurons, Antibody, Electron Microscopy, Wide-field fluorescence) PMID 25869803
- INA (internexin neuronal intermediate filament protein alpha): (Intact tissue, Antibody, Electron Microscopy, Western blot, Biochemical fractionation) PMID 9310396
- NEFH (neurofilament heavy chain): (Intact tissue, Antibody, Electron Microscopy) PMID 25869803
- NEFL (neurofilament light chain): (Intact tissue, Antibody, Electron Microscopy) PMID 25869803
